# SOST

Organism: Homo sapiens
Source: Harmonizome dataset Pathway Commons Protein-Protein Interactions
Set type: interacting protein
Association: protein-protein associations from low-throughput or high-throughput protein-protein interaction data
Measurement: association by data aggregation

sclerostin. Sclerostin is a secreted glycoprotein with a C-terminal cysteine knot-like (CTCK) domain and sequence similarity to the DAN (differential screening-selected gene aberrative in neuroblastoma) family of bone morphogenetic protein (BMP) antagonists. Loss-of-function mutations in this gene are associated with an autosomal-recessive disorder, sclerosteosis, which causes progressive bone overgrowth. A deletion downstream of this gene, which causes reduced sclerostin expression, is associated with a milder form of the disorder called van Buchem disease. [provided by RefSeq, Jul 2008] (NCBI Entrez Gene Database, 50964)

Genes (9):
CSNK2B, FZD1, FZD2, LRP5, LRP6, WNT1, WNT3A, WNT8A, WNT8B

Link: http://www.ncbi.nlm.nih.gov/gene/50964
